Set: nucleotide-excision repair factor 1 complex
Species: Homo sapiens
Database: Enrichr library Jensen COMPARTMENTS
Set type: proteins located in a subcellular compartment
Resource: http://compartments.jensenlab.org/

Genes (26):
HDAC2, POU3F2, DNMT3A, KLF4, HDAC11, RBFOX3, SRSF1, HOMER1, CREBBP, SHH, ERCC1, FOXG1, POU5F1, XPC, HRK, KAT5, SOX2, CHD7, NECTIN1, KAT2B, CD2, SYT1, ERCC3, GADD45A, S100B,
GADD45B
